# Neuroleptic malignant syndrome

Organism: Homo sapiens
Source: Enrichr library Rare Diseases AutoRIF Gene Lists
Set type: genes associated with a disease
Resource: https://amp.pharm.mssm.edu/geneshot/

Genes (93):
- ADM (adrenomedullin)
- AFP (alpha fetoprotein)
- AGA (aspartylglucosaminidase)
- AGT (angiotensinogen)
- ALDH5A1 (aldehyde dehydrogenase 5 family member A1)
- ANG (angiogenin)
- AOC1 (amine oxidase copper containing 1)
- ASL (argininosuccinate lyase)
- AVIL (advillin)
- BAD (BCL2 associated agonist of cell death)
- BCR (BCR activator of RhoGEF and GTPase)
- BID (BH3 interacting domain death agonist)
- BORA (BORA aurora kinase A activator)
- C6 (complement C6)
- CA2 (carbonic anhydrase 2)
- CACNA1S (calcium voltage-gated channel subunit alpha1 S)
- CALCA (calcitonin related polypeptide alpha)
- CASP3 (caspase 3)
- CASP8 (caspase 8)
- CASP9 (caspase 9)
- CFP (complement factor properdin)
- CHRM1 (cholinergic receptor muscarinic 1)
- CIC (capicua transcriptional repressor)
- CIT (citron rho-interacting serine/threonine kinase)
- COMT (catechol-O-methyltransferase)
- CPZ (carboxypeptidase Z)
- CRHR1 (corticotropin releasing hormone receptor 1)
- CYP1A2 (cytochrome P450 family 1 subfamily A member 2)
- CYP2D6 (cytochrome P450 family 2 subfamily D member 6 (gene/pseudogene))
- DHH (desert hedgehog signaling molecule)
- DRD2 (dopamine receptor D2)
- DRD3 (dopamine receptor D3)
- EDA (ectodysplasin A)
- EPRS1 (glutamyl-prolyl-tRNA synthetase 1)
- FES (FES proto-oncogene, tyrosine kinase)
- FGA (fibrinogen alpha chain)
- G6PD (glucose-6-phosphate dehydrogenase)
- GLA (galactosidase alpha)
- GNAO1 (G protein subunit alpha o1)
- GPT (glutamic--pyruvic transaminase)
- HAL (histidine ammonia-lyase)
- HNMT (histamine N-methyltransferase)
- HP (haptoglobin)
- HPD (4-hydroxyphenylpyruvate dioxygenase)
- HRH1 (histamine receptor H1)
- HTR1A (5-hydroxytryptamine receptor 1A)
- ID1 (inhibitor of DNA binding 1)
- IDE (insulin degrading enzyme)
- INS (insulin)
- IVD (isovaleryl-CoA dehydrogenase)
- KIN (Kin17 DNA and RNA binding protein)
- KY (kyphoscoliosis peptidase)
- LAT (linker for activation of T cells)
- MAL (mal, T cell differentiation protein (MAL blood group))
- MALL (mal, T cell differentiation protein like)
- MARCO (macrophage receptor with collagenous structure)
- MOS (MOS proto-oncogene, serine/threonine kinase)
- MPO (myeloperoxidase)
- MTM1 (myotubularin 1)
- NES (nestin)
- NMS (neuromedin S)
- NOTO (notochord homeobox)
- NUCLEOLIN (nucleolin multifunctional protein)
- OMD (osteomodulin)
- OPRM1 (opioid receptor mu 1)
- OSCAR (osteoclast associated Ig-like receptor)
- PAM (peptidylglycine alpha-amidating monooxygenase)
- PAPPA (pappalysin 1)
- PBRM1 (polybromo 1)
- POLE (DNA polymerase epsilon, catalytic subunit)
- POMC (proopiomelanocortin)
- PRKN (parkin RBR E3 ubiquitin protein ligase)
- PRL (prolactin)
- REN (renin)
- RHO (rhodopsin)
- RYR1 (ryanodine receptor 1)
- RYR2 (ryanodine receptor 2)
- RYR3 (ryanodine receptor 3)
- SCD (stearoyl-CoA desaturase)
- SHANK3 (SH3 and multiple ankyrin repeat domains 3)
- SMARCA2 (SWI/SNF related BAF chromatin remodeling complex subunit ATPase 2)
- SMS (spermine synthase)
- SRI (sorcin)
- STAR (steroidogenic acute regulatory protein)
- STH (saitohin)
- TAF1 (TATA-box binding protein associated factor 1)
- TLE5 (TLE family member 5, transcriptional modulator)
- TNF (tumor necrosis factor)
- TTPA (alpha tocopherol transfer protein)
- UBC (ubiquitin C)
- VIP (vasoactive intestinal peptide)
- VIT (vitrin)
- VPS39 (VPS39 subunit of HOPS complex)
